Gene set: GABRA2
Species: Homo sapiens
Database: Harmonizome dataset Pathway Commons Protein-Protein Interactions
Description: gamma-aminobutyric acid (GABA) A receptor, alpha 2. GABA is the major inhibitory neurotransmitter in the mammalian brain where it acts at GABA-A receptors, which are ligand-gated chloride channels. Chloride conductance of these channels can be modulated by agents such as benzodiazepines that bind to the GABA-A receptor. At least 16 distinct subunits of GABA-A receptors have been identified. Alternatively spliced transcript variants encoding different isoforms have been found for this gene. [provided by RefSeq, Nov 2013] (NCBI Entrez Gene Database, 2555)
Link: http://www.ncbi.nlm.nih.gov/gene/2555
Set type: interacting protein
Association: protein-protein associations from low-throughput or high-throughput protein-protein interaction data
Measurement: association by data aggregation

Genes (13):
- GABRB1 (gamma-aminobutyric acid type A receptor subunit beta1)
- MDM2 (MDM2 proto-oncogene)
- GABRA6 (gamma-aminobutyric acid type A receptor subunit alpha6)
- GABRA4 (gamma-aminobutyric acid type A receptor subunit alpha4)
- GABRB2 (gamma-aminobutyric acid type A receptor subunit beta2)
- GABRQ (gamma-aminobutyric acid type A receptor subunit theta)
- GABRG3 (gamma-aminobutyric acid type A receptor subunit gamma3)
- GABRB3 (gamma-aminobutyric acid type A receptor subunit beta3)
- UBQLN1 (ubiquilin 1)
- GABRA1 (gamma-aminobutyric acid type A receptor subunit alpha1)
- GABRG2 (gamma-aminobutyric acid type A receptor subunit gamma2)
- GABRG1 (gamma-aminobutyric acid type A receptor subunit gamma1)
- GABRA3 (gamma-aminobutyric acid type A receptor subunit alpha3)
